Organism: Aspergillus nidulans FGSC A4
Source: Gene Ontology annotations
Aspect: biological process
Evidence codes: IBA biological aspect of ancestor

Genes annotated directly (2):
- ANIA_03132 (putative Zn-dependent hydrolase/oxidoreductase family protein): involved in, IBA
- ANIA_10421 (MBL fold metallo-hydrolase): involved in, IBA

GO term: N-acylphosphatidylethanolamine metabolic process
The chemical reactions and pathways involving N-acylphosphatidylethanolamines. An N-acylphosphatidylethanolamine is a phosphatidylethanolamine substituted at nitrogen by an acyl group.
Identifier: GO:0070292
Synonyms: N-acylphosphatidylethanolamine metabolism; NAPE metabolic process; NAPE metabolism
Parent terms: is a phosphatidylethanolamine metabolic process
